Organism: Mus musculus
Source: Alliance of Genome Resources disease annotations
Evidence codes: IEA electronic annotation

Associated genes (1):
- Pof1b (premature ovarian failure 1B): implicated via orthology, IEA based on POF1B (Hsa)

Disease: primary ovarian insufficiency 2B
A primary ovarian insufficiency that has material basis in mutation in the POF1B gene.
Identifier: DOID:0080859
Synonyms: POF1B-related condition; POF2B; premature ovarian failure 2B
Parent terms: is a X-linked recessive disease; is a primary ovarian insufficiency
